Organism: Mus musculus
Source: miEAA, miRTarBase mature

microRNAs (1):
- mmu-miR-301b-3p

microRNA set: Cyp46a1
